# Renal failure in adulthood

Organism: Homo sapiens
Source: Enrichr library DisGeNET
Set type: genes associated with a disease
Resource: https://www.disgenet.org

Genes (95):
GATA3, SALL1, AMMECR1, APOE, CLCNKB, CC2D2A, ELN, SMARCAL1, LRIG2, GSN, PAX2, SLC3A1, LCAT, CPT2, ITGA3, SLC34A1, ANKS6, CFI, C3, LMX1B, GLA, PNPLA6, FAM20A, KCNE5, SHPK,
SCNN1B, MAFB, GTF2IRD1, SLC7A9, ZNF592, FN1, DZIP1L, NPHS1, PKD1, CHRM3, ABCC6, MMACHC, ERCC6, BBS10, NPHP3, SIX5, HPS1, ACSL4, HPRT1, NOTCH2, ALMS1, EIF2AK3, COL4A1, NLRP3, BBIP1,
CD2AP, PRPS1, PGAM2, WT1, CRB2, WDR73, PKD2, HOXA13, MEFV, HBB, UMOD, LDHA, MLXIPL, DACT1, CCNQ, IFT27, SCARB2, ERCC8, APRT, FAH, INF2, TSC1, BSND, SCNN1G, NPHP1,
BAZ1B, CLCN5, CTNS, TBL2, RMND1, SLC37A4, LIMK1, PKHD1, RPGRIP1L, RFC2, AGXT, SDCCAG8, CHD4, DNASE1L3, CLCNKA, TMEM67, TMEM260, OCRL, GTF2I, CLIP2
